Organism: Rattus norvegicus
Source: Gene Ontology annotations
Aspect: molecular function
Evidence codes: IBA biological aspect of ancestor; ISO sequence orthology

Genes annotated directly (5):
- Nrxn1 (neurexin 1): enables, ISO
- Fgf18: enables, IBA; ISO
- Fgf17: enables, IBA; ISO
- Fgf23: enables, IBA; ISO
- Fgf8: enables, ISO

GO term: type 1 fibroblast growth factor receptor binding
Binding to a type 1 fibroblast growth factor receptor (FGFR1).
Identifier: GO:0005105
Parent terms: is a fibroblast growth factor receptor binding
